# GOBP_INTRACELLULAR_OXYGEN_HOMEOSTASIS

Organism: Mus musculus
Source: MSigDB 2026.2.Mm, GO biological process

intracellular oxygen homeostasis

Members (9):
- Sod2 (superoxide dismutase 2, mitochondrial)
- Nnt (nicotinamide nucleotide transhydrogenase)
- Epas1 (endothelial PAS domain protein 1)
- Aqp11 (aquaporin 11)
- Ciao3 (cytosolic iron-sulfur assembly component 3)
- Wnt7b (WNT family member 7B)
- Hif3a (hypoxia inducible factor 3, alpha subunit)
- Egln1 (egl-9 family hypoxia-inducible factor 1)
- Hif1a (hypoxia inducible factor 1, alpha subunit)

Exact source: GO:0032364
